response to tumor necrosis factor
Rattus norvegicus, Gene Ontology annotations

Any process that results in a change in state or activity of a cell or an organism (in terms of movement, secretion, enzyme production, gene expression, etc.) as a result of a tumor necrosis factor stimulus.

Identifier: GO:0034612
Synonyms: response to TNF
Parent terms: is a response to cytokine
Child terms with annotated genes: cellular response to tumor necrosis factor (217)
Aspect: biological process
Evidence codes: IBA biological aspect of ancestor; IEA electronic annotation; IEP expression pattern; IMP mutant phenotype; ISO sequence orthology; ISS sequence or structural similarity

Genes annotated directly (20):
- Adamts13 (ADAM metallopeptidase with thrombospondin type 1 motif, 13): involved in, IEP PMID:18433458
- Apoe (apolipoprotein E): involved in, IEP PMID:12934668
- Bdnf (brain-derived neurotrophic factor): involved in, IEP PMID:18830614
- Ccl2 (C-C motif chemokine ligand 2): involved in, IEP PMID:15855648
- Cd14 (CD14 molecule): involved in, IMP PMID:10777809
- Chi3l1 (chitinase 3 like 1): involved in, ISS; ISO
- Ep300 (EP300 lysine acetyltransferase): involved in, IEP PMID:18438857
- Ggt1 (gamma-glutamyltransferase 1): involved in, IEP PMID:16973162
- Gss (glutathione synthetase): involved in, IEP PMID:16011481
- Insr (insulin receptor): involved in, IMP PMID:17761893
- Mbp (myelin basic protein): involved in, IEP PMID:23735240
- Mmp3 (matrix metallopeptidase 3): involved in, IEP PMID:17704356
- Mmp9 (matrix metallopeptidase 9): involved in, IEP PMID:17704356
- Nmnat3 (nicotinamide nucleotide adenylyltransferase 3): involved in, IEP PMID:24136224
- Nos2 (nitric oxide synthase 2): involved in, IMP PMID:19802525
- Ptgs2 (prostaglandin-endoperoxide synthase 2): involved in, IEP PMID:17704356
- Rps6kb1 (ribosomal protein S6 kinase B1): involved in, IMP PMID:18952604
- Slc22a5 (solute carrier family 22 member 5): involved in, ISS; IEA; ISO
- Sphk1 (sphingosine kinase 1): involved in, ISS; ISO
- Ubd (ubiquitin like modifier D): involved in, IEA; IBA; ISO

Genes annotated directly: acts upstream of or within, ISO (4):
- Ccl5 (C-C motif chemokine ligand 5)
- Ikbip (IKBKB interacting protein)
- Wfdc21 (WAP four-disulfide core domain 21)
- Endog (endonuclease G)

Genes annotated directly: involved in, ISO (10):
Adam10, Adam9, Adipoq, Gch1, Igbp1, Map2k7, Map4k3, Nub1, Trim32, Tuba1a

Genes annotated directly: involved in, IEA; ISO (8):
Aff3, Casp8, Cxcl16, Jak2, Ripk1, Smpd1, Tnfrsf11a, Ythdc2

Further genes annotated to more specific terms (207):
Abcb1a, Abcb1b, Abcc2, Acod1, Actn4, Actr3, Adam17, Adamts12, Adamts7, Adgre1, Aim2, Akap12, Akt1, Ankrd1, Apob, Arhgef2, Asah1, Asl, Ass1, Bag4, Bcl2l1, Birc2, Birc3, Brca1, Cactin,
Calca, Calcr, Camp, Card14, Ccl3, Ccn1, Ccr1, Ccr5, Cd40, Cd40lg, Cd70, Cfl1, Chuk, Cib1, Cldn1, Col1a1, Col2a1, Commd7, Crhbp, Cripto, Csf1r, Ctsk, Cx3cl1, Cx3cr1, Cyba,
Cyp11a1, Cyp1b1, Dab2ip, Daxx, Dbn1, Dcstamp, Dicer1, Eda2r, Edn1, Eif5a, Entpd1, Entpd2, Erbin, Fabp4, Fas, Fcar, Fos, Foxo3, Foxp1, Gata3, Gba1, Gbp1, Gbp2, Gbp3, Gbp4,
Gfer, Gpd1, Gper1, Gsdme, Hamp, Has2, Hdac1, Hdac4, Hes1, Hyal1, Hyal2, Hyal3, Icam1, Ikbkb, Il18, Il18bp, Il6, Ilk, Inpp5k, Irf1, Kat2a, Kcnj11, Klf2, Krt18, Krt8,
Lcn2, Lims1, Map3k5, Map3k7, Mapk1, Mapk14, Mapk3, Mapk9, Mir101-2, Mir103a1, Mir103a2, Mir125b1, Mir125b2, Mir143, Mir146b, Mir148a, Mir20b, Mir221, Mir222, Mir27a, Mir28, Mir30c1, Mir30c2, Mir31, Mir331,
Mir34a, Mir494, Mmp1, Muc19, Muc2, Myod1, Myog, Nfatc1, Nfe2l2, Nfkb1, Nfkbia, Nkx3-1, Nos3, Npnt, Nr1d1, Nr2c2, Nsmaf, Ntrk2, Ocln, Ocstamp, Optn, Pck1, Pck2, Pid1, Plvap,
Postn, Ppargc1a, Prpf8, Ptgis, Ptk2b, Pycard, Reg3b, Rela, Rora, Rraga, Sfrp1, Sgms1, Sirt1, Slc11a2, Slc2a4, Slk, Smpd3, Smpd4, Snrnp70, Snx29, St18, Stat1, Stat4, Tank, Thbs1,
Tifa, Tmsb4x, Tnf, Tnfrsf13c, Tnfrsf18, Tnfrsf1a, Tnfrsf1b, Tnfrsf21, Tnfrsf4, Tnfsf11, Tnfsf13b, Tnfsf18, Tp53, Tradd, Traf1, Traf2, Traf3, Traf3ip2, Traf5, Traf6, Trpv1, Txndc17, Umod, Vcam1, Wdr35,
Xdh, Ybx3, Zc3h12a, Zfand6, Zfp36, Zfp36l1, Zfp36l2
